Organism: Rattus norvegicus
Source: miEAA, GO Annotations indirect mature

microRNAs (2):
- rno-miR-1-3p
- rno-miR-145-5p

microRNA set: response to superoxide (GO:0000303)
